Organism: Homo sapiens
Source: Enrichr library ARCHS4 Kinases Coexp
Set type: genes whose expression correlates most with the named gene across public RNA-seq samples
Resource: http://amp.pharm.mssm.edu/archs4

Genes (299):
ABC7-42418200C9.1, AC002429.5, AC006509.7, AC008686.1, AC073065.3, AC083899.1, AC091493.1, AC110926.4, AC156455.2, ADAMTS4, ADAMTSL3, AFMID, ALG14, ANKS4B, AP003068.18, AP006285.1, AP006285.2, AP4S1, ARHGEF26, ARID3A, ATP1A4, BCDIN3D, BPNT1, BTBD7P1, C10orf67,
C1orf167, C2orf81, C2orf92, C4orf36, CA5A, CACNA1A, CATSPERB, CCDC122, CCDC30, CCNB3P1, CCR4, CD47, CDKL1, CEACAM22P, CEP41, CEP43, CFAP74, CFAP92, CFAP97D1, CHST12, CHST5, CHST6, CICP27, CMB9-22P13.1, CNKSR3,
CNR2, COA8, COMMD4, CRPPA, CRX, CSF2RA, CTD-2299E8.1, CTD-2521M24.4, DCUN1D3, DMAC2L, DNASE1, DPP6, EFCAB11, EFR3B, EMX2, ERCC4, F2RL3, FAAP24, FADS3, FAM124A, FAM221A, FBXL17, FBXO48, FKBP9P1, FUT2,
GBP1P1, GCM1, GDPGP1, GEMIN6, GPLD1, GPR35, GPR85, GYG2P1, HAP1, HCAR1, HERC2P5, HERC2P8, HINFP, HMGN1P14, HNRNPA1P40, HNRNPA1P54, HTATSF1P1, HYKK, IBA57, ITPRIPL1, IZUMO2, KB-1980E6.2, KCNE4, KCNG4, KCNJ3,
KCTD19, KIAA1210, KIF6, KIR3DX1, KLHL33, KLLN, LINC02210, LIPH, LLNLF-187D8.1, LPIN3, LRRC37A, LRRC57, LRRC74B, LYPD4, LYPD5, MARVELD2, MARVELD3, MAS1, MCF2L2, MDS2, ME2, METTL2B, MGAT4C, MIA2, MIX23,
MIXL1, MMACHC, MOGAT3, MORN3, MPLKIP, MRPS17P1, MRPS23, MS4A10, MS4A2, MTHFD2P1, MYO15A, NAALADL2, NDUFV3, NEK5, NEK8, NIFKP4, NMNAT1, NOG, NOX4, NPFFR1, NTNG1, NUDT6, NUGGC, OLA1P2, ORC4,
ORC6, PCDHB1, PCDHGA6, PDE11A, PDE4C, PDGFA, PDZD7, PGBD4, PIAS2, PKD1L2, PLEKHD1, POU2F3, PPARA, PPIAL4G, PPIL6, PPM1N, PTGIR, RAB12, RAD52, RBM22P2, RGS9, RHD, RILPL1, RIPPLY3, RNASEH2B,
RNF122, RP1-34L19.1, RP11-111M22.2, RP11-113I24.1, RP11-154D6.2, RP11-15G8.1, RP11-229P13.2, RP11-24B13.2, RP11-270M14.1, RP11-290O12.1, RP11-2I17.1, RP11-307A17.2, RP11-350G24.2, RP11-354K4.1, RP11-43P5.1, RP11-473P24.2, RP11-484L7.1, RP11-503N18.5, RP11-586D19.1, RP11-628J14.1, RP11-77H9.1, RP11-820K3.2, RP11-93O17.2, RP4-569D19.5, RP5-1000K24.2,
RP5-928E24.4, RPGRIP1, RPS2P45, RPS3AP46, RPS6KA5, RPSAP48, RSKR, RSRC1, SAG, SCLY, SCUBE1, SENP2, SERAC1, SFI1, SH2D3A, SHOX, SIX3, SLC25A16, SLC25A45, SLC25A48, SLC35E3, SLC60A2P1, SLC9A4, SLITRK4, SLITRK5,
SNRPD1, SPATA17, SPATA4, SPINK9, SPRYD4, SRGAP1, SSH1, STPG1, SULT1A1, SUZ12P1, SYCP3, SYT12, TCEANC2, TFAP4, TIMM50, TLCD2, TMEM116, TMEM192, TMEM213, TMEM68, TOGARAM2, TPH1, TPTE2P2, TRIM41, TRIM72,
TRIM73, TSLIG1, TSLIG3C, TTC39C, U2AF1L4, UBTFL11, UBTFL9, UBXN2A, USHBP1, USP27X, VRK3, WTIP, XKR9, XPNPEP3, YIPF4, YWHAQP5, ZBTB25, ZBTB8A, ZBTB8B, ZC2HC1C, ZC3H8, ZDHHC15, ZKSCAN3, ZNF200, ZNF26,
ZNF268, ZNF283, ZNF320, ZNF333, ZNF347, ZNF397, ZNF414, ZNF419, ZNF506, ZNF527, ZNF556, ZNF570, ZNF578, ZNF66, ZNF665, ZNF674, ZNF688, ZNF70, ZNF716, ZNF793, ZNF891, ZNF969P, ZNF99, ZSWIM1

Set: MYO3B human kinase ARCHS4 coexpression
